Organism: Mus musculus
Source: MSigDB 2026.2.Mm, GO biological process

Members (228):
Abcd1, Abcd2, Abcd3, Abhd2, Abhd3, Acaa1a, Acaa1b, Acaca, Acacb, Acadl, Acadvl, Acly, Acot7, Acot8, Acox1, Acox2, Acsbg1, Acsbg2, Acsf3, Acsl1, Acsl3, Acsl4, Acsm1, Acsm2, Acsm3,
Acsm4, Acsm5, Acss1, Acss2, Agt, Agxt, Akr1d1, Aldh1a1, Aldh1a2, Aldh1a3, Aldh1a7, Aldh8a1, Alox12, Alox12b, Alox15, Alox5, Alox8, Aloxe3, Amacr, Angptl4, Anxa1, Aox1, Apoa4, Apoa5, Apoc1,
Apoc2, Apoc3, Armc5, Asah2, Avp, Avpr1a, Baat, Brca1, Cbr4, Cd74, Ceacam1, Ceacam2, Ces1a, Ces1e, Ces1f, Ces1g, Cop1, Cthrc1, Cyp1a1, Cyp27a1, Cyp39a1, Cyp7a1, Cyp7b1, Cyp8b1, Daglb,
Dcaf5, Decr2, Dhrs3, Dhrs9, Edn1, Edn2, Ehhadh, Eif6, Elovl1, Elovl2, Elovl3, Elovl4, Elovl5, Elovl6, Elovl7, Erlin1, Erlin2, Errfi1, Fabp1, Fabp5, Fads1, Fads2, Fads2b, Fads3, Fasn,
Fgf15, Fgfr4, Gamt, Gatm, Gip, Gpihbp1, Gstm1, Gstm2, Gstm4, Gstm7, Gstp1, Gstp2, Gstp3, Hacd1, Hacd2, Hacd3, Hacd4, Hnf1a, Hnf4a, Hoga1, Hpgds, Hsd17b10, Hsd17b12, Hsd17b4, Hsd17b8,
Ido1, Il1b, Insig1, Insig2, Kat2b, Kif12, Klhl25, Kmo, Kyat3, Lias, Lipc, Lipg, Lipt2, Lpgat1, Lpl, Ltc4s, Malrd1, Mapk9, Mcat, Me3, Mid1ip1, Mif, Mlxipl, Mlycd, Mthfd1l,
Mthfd2, Myo5a, Ndufab1, Nme1, Nme2, Nr1d1, Nr1h2, Nr1h3, Olah, Oxsm, Park7, Pck2, Pdk4, Pecr, Per2, Pex2, Pfkfb1, Pfkfb2, Pibf1, Pklr, Pla2g10, Pla2g1b, Pla2g3, Pla2g4a, Pla2g4f,
Plaa, Plp1, Pnlip, Pnliprp1, Pnliprp2, Pnpla8, Prmt3, Prox1, Prxl2b, Ptgds, Ptges, Ptges2, Ptges3, Ptges3l, Ptgis, Ptgs1, Ptgs2, Qki, Rbp1, Rdh1, Rdh10, Rdh16, Rdh16f2, Rdh19, Rdh9,
Rgn, Scap, Scd1, Scd2, Scd3, Scd4, Sco1, Scp2, Sds, Shmt2, Sigmar1, Sirt1, Sirt2, Slc27a2, Slc27a5, Slc45a3, Sphk1, Srebf1, Srr, Star, Stard4, Tbxas1, Tecr, Tecrl, Tmem135,
Trib3, Ubr4, Wdtc1

Gene set: GOBP_MONOCARBOXYLIC_ACID_BIOSYNTHETIC_PROCESS
monocarboxylic acid biosynthetic process
Exact source: GO:0072330
